microRNA set: GO0030672 synaptic vesicle membrane
Species: Mus musculus
Database: miEAA, miRWalk GO mature

microRNAs (23):
- mmu-miR-149-5p
- mmu-miR-24-3p
- mmu-miR-9-5p
- mmu-miR-15a-5p
- mmu-miR-181a-5p
- mmu-miR-340-5p
- mmu-miR-324-3p
- mmu-miR-17-5p
- mmu-miR-19b-3p
- mmu-miR-7b-5p
- mmu-miR-30e-5p
- mmu-miR-541-5p
- mmu-miR-425-5p
- mmu-miR-26a-5p
- mmu-miR-758-3p
- mmu-let-7b-5p
- mmu-miR-297a-5p
- mmu-miR-223-3p
- mmu-miR-451a
- mmu-miR-362-5p
- mmu-miR-301b-3p
- mmu-miR-190a-5p
- mmu-miR-34b-5p
